GO term: calcium-dependent protein binding
Species: Saccharomyces cerevisiae S288C
Database: Gene Ontology annotations
Description: Binding to a protein or protein complex in the presence of calcium.
Identifier: GO:0048306
Parent terms: is a protein binding
Aspect: molecular function
Evidence codes: IDA direct assay; IPI physical interaction

Genes annotated directly (1):
- CMD1 (calmodulin): enables, IDA PMID:1321337; IPI with CMK1 (has input CMK1) PMID:9756868; IPI with CNA1 (has input CNA1) PMID:9756868
